calcium channel complex
Rattus norvegicus, Gene Ontology annotations

An ion channel complex through which calcium ions pass.

Identifier: GO:0034704
Parent terms: is a cation channel complex
Child terms with annotated genes: voltage-gated calcium channel complex (45); uniplex complex (6)
Aspect: cellular component
Evidence codes: IBA biological aspect of ancestor; IEA electronic annotation; IGI genetic interaction; ISO sequence orthology; ISS sequence or structural similarity

Genes annotated directly (5):
- Micu1 (mitochondrial calcium uptake 1): part of, ISS; IEA; ISO
- Micu2 (mitochondrial calcium uptake 2): part of, ISS; IEA; ISO
- Ryr1 (ryanodine receptor 1): part of, IBA
- Ryr2 (ryanodine receptor 2): part of, IBA; IEA; ISO
- Trdn (triadin): part of, IGI with UniProtKB:E9Q9K5 (part of cardiac muscle cell) PMID:22422768

Genes annotated directly: part of, ISO (10):
Akap6, Fkbp1b, Mcub, Pde4d, Pkd1l1, Ptpa, Sestd1, Trpc4, Trpc5, Trpv6

Genes annotated directly: part of, IEA; ISO (7):
Trpv5 Calm3 Pkd2l1 Calm1 Pkd1 Mcu Calm2

Further genes annotated to more specific terms (44):
Cachd1, Cacna1a, Cacna1b, Cacna1c, Cacna1d, Cacna1e, Cacna1f, Cacna1g, Cacna1h, Cacna1i, Cacna1s, Cacna2d1, Cacna2d2, Cacna2d3, Cacna2d4, Cacnb1, Cacnb2, Cacnb3, Cacnb4, Cacng1, Cacng2, Cacng4, Cacng6, Cacng7, Cacng8,
Catsper1, Catsper2, Catsper3, Catsper4, Catsperb, Catsperd, Catspere, Catsperg, Catsperh, Catspert, Catsperz, Efcab9, ENSRNOG00000066493, Fkbp1a, Hspa2, Micu3, Pde4b, Slco6c1, Stac3
